Set: GOMF_PROTEIN_N_ACYLTRANSFERASE_ACTIVITY
Species: Mus musculus
Database: MSigDB 2026.2.Mm, GO molecular function
Description: protein N-acyltransferase activity
Exact source: GO:0140186

Members (59):
Taf10, Naa60, Nat8, Mcm3ap, Meaf6, Brca2, Esco1, Tada2a, Bloc1s1, Taf1, Nat8f1, Hat1, Naa50, Brd1, Kat6b, Kat14, Abhd14b, Jade2, Ing3, Jade1, Cdyl, Crebbp, Kat8, Mettl8, Naa11,
Naa10, Phf10, Nat8f3, Ncoa1, Nat8f7, Gtf2b, Naa20, Kat7, Naa40, Naa80, Naa30, Brpf1, Nat9, Brpf3, Clock, Ep300, Gtf3c4, Nat8f2, Oga, Kat6a, Atf2, Nat8f4, Kat2a, Ncoa3, Ing4,
Kat2b, Nat8f5, Esco2, Atat1, Usp22, Naa12, Kat5, Med24, Taf9
